Organism: Pseudomonas aeruginosa PAO1
Source: Gene Ontology annotations
Aspect: molecular function
Evidence codes: IBA biological aspect of ancestor

Genes annotated directly (1):
- PA3388 (S-adenosylmethionine-dependent methyltransferase RcsF): enables, IBA

GO term: tRNA (L-threonylcarbamoyladenosine(37)-C2) methyltransferase activity
Catalysis of the reaction: S-adenosyl-L-methionine + tRNA containing N6-threonylcarbamoyladenosine at position 37 = S-adenosyl-L-homocysteine + tRNA containing N6-methylthreonylcarbamoyladenosine at position 37.
Identifier: GO:0089715
Synonyms: tRNA (L-threonylcarbamoyladenosine(37)-C(2)) methyltransferase activity; tRNA (L-threonylcarbamoyladenosine37-C2-) methyltransferase activity; tRNA m6t6A37 methyltransferase activity
Parent terms: is a tRNA (adenine) methyltransferase activity
